Gene list: arterial stenosis
Species: Homo sapiens
Database: Harmonizome dataset HPO Gene-Disease Associations
Description: Narrowing or constriction of the inner surface (lumen) of an artery. (Human Phenotype Ontology, HP_0100545)
Link: http://compbio.charite.de/hpoweb/showterm?id=HP:0100545
Set type: phenotype
Association: gene-phenotype associations by mapping disease genes to disease phenotypes
Measurement: association by data aggregation

Genes (120):
- ABCA1 (ATP binding cassette subfamily A member 1)
- ABCC6 (ATP binding cassette subfamily C member 6)
- ABCG5 (ATP binding cassette subfamily G member 5)
- ABCG8 (ATP binding cassette subfamily G member 8)
- ACTA2 (actin alpha 2, smooth muscle)
- ACTB (actin beta)
- ACTG1 (actin gamma 1)
- ACVRL1 (activin A receptor like type 1)
- ADA2 (adenosine deaminase 2)
- AGPAT2 (1-acylglycerol-3-phosphate O-acyltransferase 2)
- AGXT (alanine--glyoxylate aminotransferase)
- AKT2 (AKT serine/threonine kinase 2)
- APOA1 (apolipoprotein A1)
- APOB (apolipoprotein B)
- APOE (apolipoprotein E)
- APP (amyloid beta precursor protein)
- ATP7A (ATPase copper transporting alpha)
- BAZ1B (bromodomain adjacent to zinc finger domain 1B)
- BEST1 (bestrophin 1)
- BRAF (B-Raf proto-oncogene, serine/threonine kinase)
- BSCL2 (BSCL2 lipid droplet biogenesis associated, seipin)
- C4A (complement C4A (Chido/Rodgers blood group))
- CALR (calreticulin)
- CAV1 (caveolin 1)
- CBS (cystathionine beta-synthase)
- CLIP2 (CAP-Gly domain containing linker protein 2)
- COL3A1 (collagen type III alpha 1 chain)
- COL4A1 (collagen type IV alpha 1 chain)
- CST3 (cystatin C)
- CTLA4 (cytotoxic T-lymphocyte associated protein 4)
- CYP27A1 (cytochrome P450 family 27 subfamily A member 1)
- EFEMP2 (EGF-like fibulin extracellular matrix protein 2)
- ELN (elastin)
- ENG (endoglin)
- ENPP1 (ectonucleotide pyrophosphatase/phosphodiesterase 1)
- EPOR (erythropoietin receptor)
- FBLN5 (fibulin 5)
- FOS (Fos proto-oncogene, AP-1 transcription factor subunit)
- GCDH (glutaryl-CoA dehydrogenase)
- GDF2 (growth differentiation factor 2)
- GLA (galactosidase alpha)
- GNAQ (G protein subunit alpha q)
- GTF2I (general transcription factor IIi)
- GTF2IRD1 (GTF2I repeat domain containing 1)
- GUCY1A1 (guanylate cyclase 1 soluble subunit alpha 1)
- HGD (homogentisate 1,2-dioxygenase)
- HLA-B (major histocompatibility complex, class I, B)
- HLA-DPB1 (major histocompatibility complex, class II, DP beta 1)
- IDUA (alpha-L-iduronidase)
- IKBKG (inhibitor of nuclear factor kappa B kinase regulatory subunit gamma)
- IL10 (interleukin 10)
- IL12B (interleukin 12B)
- IL12RB2 (interleukin 12 receptor subunit beta 2)
- IL23R (interleukin 23 receptor)
- JAK2 (Janus kinase 2)
- KCNJ5 (potassium inwardly rectifying channel subfamily J member 5)
- KIF1B (kinesin family member 1B)
- LCAT (lecithin-cholesterol acyltransferase)
- LIMK1 (LIM domain kinase 1)
- LIPC (lipase C, hepatic type)
- LMNA (lamin A/C)
- LPL (lipoprotein lipase)
- MEFV (MEFV innate immunity regulator, pyrin)
- MLX (MAX dimerization protein MLX)
- MPL (MPL proto-oncogene, thrombopoietin receptor)
- MT-CO1 (mitochondrially encoded cytochrome c oxidase I)
- MT-CO2 (mitochondrially encoded cytochrome c oxidase II)
- MT-CO3 (mitochondrially encoded cytochrome c oxidase III)
- MT-ND1 (mitochondrially encoded NADH dehydrogenase 1)
- MT-ND4 (mitochondrially encoded NADH dehydrogenase 4)
- MT-ND5 (mitochondrially encoded NADH dehydrogenase 5)
- MT-ND6 (mitochondrially encoded NADH dehydrogenase 6)
- MT-TF (mitochondrially encoded tRNA phenylalanine)
- MT-TH (mitochondrially encoded tRNA histidine)
- MT-TL1 (mitochondrially encoded tRNA leucine 1 (UUA/G))
- MT-TQ (mitochondrially encoded tRNA glutamine)
- MT-TS1 (mitochondrially encoded tRNA serine 1 (UCN))
- MT-TS2 (mitochondrially encoded tRNA serine 2 (AGU/C))
- MT-TW (mitochondrially encoded tRNA tryptophan)
- MYD88 (MYD88 innate immune signal transduction adaptor)
- MYH11 (myosin heavy chain 11)
- MYH7 (myosin heavy chain 7)
- MYH9 (myosin heavy chain 9)
- NF1 (neurofibromin 1)
- NOD2 (nucleotide binding oligomerization domain containing 2)
- NOTCH3 (notch receptor 3)
- PCNT (pericentrin)
- PIK3CA (phosphatidylinositol-4,5-bisphosphate 3-kinase catalytic subunit alpha)
- PPARG (peroxisome proliferator activated receptor gamma)
- PRKAR1A (protein kinase cAMP-dependent type I regulatory subunit alpha)
- PRTN3 (proteinase 3)
- PTEN (phosphatase and tensin homolog)
- PTPN11 (protein tyrosine phosphatase non-receptor type 11)
- PTPN22 (protein tyrosine phosphatase non-receptor type 22)
- RAF1 (Raf-1 proto-oncogene, serine/threonine kinase)
- RET (ret proto-oncogene)
- RFC2 (replication factor C subunit 2)
- SCNN1B (sodium channel epithelial 1 subunit beta)
- SCNN1G (sodium channel epithelial 1 subunit gamma)
- SDHB (succinate dehydrogenase complex iron sulfur subunit B)
- SDHD (succinate dehydrogenase complex subunit D)
- SERPIND1 (serpin family D member 1)
- SH2B3 (SH2B adaptor protein 3)
- SLC19A2 (solute carrier family 19 member 2)
- SLC2A10 (solute carrier family 2 member 10)
- SMAD4 (SMAD family member 4)
- SMARCAL1 (SNF2 related chromatin remodeling annealing helicase 1)
- SNAP29 (synaptosome associated protein 29)
- STAT4 (signal transducer and activator of transcription 4)
- TBL2 (transducin beta like 2)
- TET2 (tet methylcytosine dioxygenase 2)
- THPO (thrombopoietin)
- TLR4 (toll like receptor 4)
- TNFRSF1A (TNF receptor superfamily member 1A)
- TNXB (tenascin XB)
- TP53 (tumor protein p53)
- TREX1 (three prime repair exonuclease 1)
- VHL (von Hippel-Lindau tumor suppressor)
- WRN (WRN RecQ like helicase)
- ZMPSTE24 (zinc metallopeptidase STE24)
